Organism: Saccharomyces cerevisiae S288C
Source: Alliance of Genome Resources disease annotations
Evidence codes: ISS sequence or structural similarity

Associated genes (2):
- HRR25 (serine/threonine protein kinase HRR25): implicated, ISS based on CASK (Hsa) PMID:28542158
- RPL10 (60S ribosomal protein uL16 RPL10): implicated, ISS based on RPL10 (Hsa) PMID:26290468

Disease: syndromic X-linked intellectual disability Najm type
A syndromic X-linked intellectual disability characterized by severe intellectual disability, microcephaly with pontine and cerebellar hypoplasia that has material basis in heterozygous mutation or deletion in the CASK gene on chromosome Xp11.
Identifier: DOID:0060807
Synonyms: intellectual developmental disorder and microcephaly with pontine and cerebellar hypoplasia; Mental Retardation and Microcephaly with Pontine and Cerebellar Hypoplasia; MICPCH; MICPCH syndrome; MRXSNA; syndromic X-linked mental retardation, Najm type
Parent terms: is a syndromic X-linked intellectual disability; is a microcephaly
